# Abnormal myeloid leukocyte morphology

Organism: Homo sapiens
Source: Human Phenotype Ontology gene annotations
Further genes annotated only to more specific terms: 359

An abnormality of myeloid leukocytes.

Genes with this phenotype in their diseases (1):
- SLC37A4 (solute carrier family 37 member 4): Glycogen storage disease due to glucose-6-phosphatase deficiency type Ib (ORPHA:79259, frequent)

Identifier: HP:0010974
Synonyms: Abnormality of myeloid leukocytes
Parent terms: is a Abnormal leukocyte morphology
Child terms with annotated genes: Abnormal granulocyte morphology (334); Abnormal macrophage morphology (46); Abnormal monocyte morphology (27)
